transcription export complex (GO:0000346)
Mus musculus, miEAA, GO Annotations indirect mature

microRNAs (11):
- mmu-let-7b-5p
- mmu-miR-1194
- mmu-miR-1195
- mmu-miR-1298-5p
- mmu-miR-154-5p
- mmu-miR-3089-5p
- mmu-miR-467b-5p
- mmu-miR-467e-5p
- mmu-miR-467h
- mmu-miR-590-3p
- mmu-miR-669b-5p
